Transcription factor: ZNF814 (zinc finger protein 814)
Species: Homo sapiens
Database: ChEA3 tissue library, muscle
Content: genes co-expressed with the factor in samples of this tissue

Co-expressed genes (300):
MDM4, LRCH3, MPV17L, RP11-9J18.1, SHPRH, LRIG2, AGO3, MLANA, ZNF587, BAZ2B, AP3B2, ZNF264, RP11-386I23.1, POLR2J3, ZNF891, ZNF546, ZBTB25, HYCC2, SLC60A2, SNX29P2, ZNF440, CFLAR, FBXL20, DLEU1, FMO5,
SMAD2, MAPKAPK5, VPS53, TIGD1, ZBTB37, ZNF506, NAIP, CATSPER2, GABPB2, AC000367.1, ZNF445, VPS13B, RP11-453N18.1, ZNF791, INO80D, ZNF44, MBD5, TMEM236, EXOSC6, ZNF280D, ARID1B, ANKLE1, RP11-15J10.8, RP11-1023L17.1, LINS1,
CSPG4P12, RPS6KA5, ERVW-1, RP11-124L9.2, ARL17B, INPP5B, ACOT11, ZNF26, GPLD1, ZNF431, RP11-551L14.4, BCLAF3, KIAA0825, GPATCH2L, TPRXL, ZNF674, SZT2, SFXN2, PCDHGA8, IKZF3, SSBP2, POU5F2, CROCCP3, TMC2, TCF23,
HERC2P9, BMS1P1, N4BP2L2, HYKK, ESR2, ADGB, ZNF562, CARINH, SCAI, KMT2C, PEX26, SIDT1, GK5, F2RL3, ATAD2B, CCDC144BP, UBN2, PLEKHM1P1, ZNF552, GOLGA2P5, PHC3, CATSPERG, ACSF3, XPNPEP3, EPC1,
TTC34, ZFP14, ZNF70, RP11-484L7.2, RP11-111M22.2, ZNF233, ZNF383, RBM28, ZNF527, CHST12, AC004076.7, ASH1L, RP11-454F8.2, AL354822.1, ZC3H12D, CIITA, BCL2L14, HINFP, RALGAPA1, CASP10, ZNF782, RP11-124L9.1, ZNF250, ZNF793, HOOK3,
BCAS3, SLC25A16, NOL9, CTD-2026D20.3, SLC35E3, LHFPL5, C2orf92, ZNF529, RP11-568K15.1, ZNF347, ADAM32, P2RX5-TAX1BP3, ACSBG1, NRDE2, ZNF483, ZNF429, SLC52A1, LCOR, NCOR1, REL, ATXN3, ABCC9, NOPCHAP1, ARIH1, ZNF549,
ZNF8, USP49, ZNF493, LRRC57, ATP6V0A2, TET2, PIAS2, RP11-646I6.3, POLR2J2, GPR155, KANSL1L, GLB1L3, SSTR2, KANSL1, ANKRD36, ZNF37A, SMG1, CCL22, GPR37L1, MTO1, TYW5, ZNF587B, ZNF407, SMG1P1, TNRC6B,
CTCFL, ZNF780A, PDE6A, MYO15A, PROM2, AC024560.3, KLF8, ZNF844, PCDHGA6, ZNF660, CHP2, ZNF154, KATNAL2, ANKRD12, CMSS1, EFCAB5, PLEKHD1, SGK3, PDZD7, ZNF101, IGSF6, RP5-1198O20.5, DNHD1, PLPP2, USP8,
ZNF7, NFX1, SPATA31G1, SPN, C2orf81, DDX50P1, DPH6, NPIPB4, MED28, SPDYE16, RP11-226E21.4, RP11-307A17.2, CTD-2554C21.2, MAGI2, SLC14A2, ZBTB20, RPAP2, WDR7, LAT2, PPP5D1P, TEX35, HELB, MACROD2, HCAR1, DGKG,
ZNF780B, POC1B, BRWD1, SLC27A5, YIPF4, PDE12, EPB41L4A, NCMAP, NHLRC2, INTS6, ANKRD36B, ZNF382, RP1L1, C12orf76, GPALPP1, SH2D3A, GAPVD1, AKR1B15, SPIB, SMG1P5, SYNRG, C4BPB, TPH2, FAM227A, ZNF557,
RICTOR, HLA-L, RIC3, KLHL6, CAPS, ICE2, RP11-58E21.1, THADA, SERPINA10, LAX1, VPS13D, PKD1L2, TOR1AIP2, YWHAQP5, NAA25, ZNF605, ARSG, ZNF713, CYP1A2, CARF, CD160, SMG1P3, ALPK1, RP11-274B21.1, CCDC30,
DMD, RRP8, RP1-76C18.1, TTC7B, AKAP9, GDAP2, PSMG4, SFXN5, KCNB1, FBXO15, SUZ12P1, TSEN2, CYP3A5, SPATA6L, PINLYP, MRPL42, GRM6, HYPK, RNFT2, SCG3, NPAP1, CCDC66, TCF7, FAM47E, ZNF611
